facioscapulohumeral muscular dystrophy 2
Xenopus tropicalis, Alliance of Genome Resources disease annotations

A facioscapulohumeral muscular dystrophy that has material basis in digenic inheritance of a heterozygous mutation in the SMCHDI gene on 18p11.32 and a haplotype on chromosome 4 that is permissive for DUX4 expression.

Identifier: DOID:0111193
Synonyms: facioscapulohumeral muscular dystrophy 1B; facioscapulohumeral muscular dystrophy 2, digenic; facioscapulohumeral muscular dystrophy, type 1B; facioscapulohumeral muscular dystrophy, type 2; FSHD1B; FSHD2
Parent terms: is a digenic disease; is a facioscapulohumeral muscular dystrophy
Evidence codes: IEA electronic annotation

Associated genes (1):
- smchd1 (structural maintenance of chromosomes flexible hinge domain containing 1): implicated via orthology, IEA based on SMCHD1 (Hsa)
